Gene list: positive regulation of neutrophil chemotaxis
Species: Homo sapiens
Database: Harmonizome dataset GO Biological Process Annotations 2023
Description: Any process that increases the frequency, rate, or extent of neutrophil chemotaxis. Neutrophil chemotaxis is the directed movement of a neutrophil cell, the most numerous polymorphonuclear leukocyte found in the blood, in response to an external stimulus, usually an infection or wounding. (Gene Ontology, GO_0090023)
Link: http://amigo.geneontology.org/amigo/term/GO_0090023
Set type: biological process
Association: gene-biological process associations from curated gene annotations
Measurement: association by literature curation

Genes (19):
CXCL8, DNM1L, RAC1, MCU, RAC2, TIRAP, CCL19, RIPOR2, THBS4, CCL21, DAPK2, XCL1, MOSPD2, C1QBP, NCKAP1L, MDK, CD74, CAMK1D, CCR7
